Set: GOBP_COPPER_ION_TRANSMEMBRANE_TRANSPORT
Species: Homo sapiens
Database: MSigDB 2026.2.Hs, GO biological process
Description: copper ion transmembrane transport
Exact source: GO:0035434

Members (8):
SLC31A2, ATOX1, SLC11A2, SLC31A1, SLC39A11, SLC46A3, ATP7B, ATP7A
